GO term: histone H3S10 kinase activity
Species: Canis lupus familiaris
Database: Gene Ontology annotations
Description: Catalysis of the reaction: histone H3-serine (position 10) + ATP = histone H3-phosphoserine (position 10) + ADP. This reaction is the addition of a phosphate group to the serine residue at position 10 of histone H3.
Identifier: GO:0035175
Synonyms: histone kinase activity (H3-S10 specific); histone serine kinase activity (H3-S10 specific); histone-serine kinase activity (H3-S10 specific)
Parent terms: is a protein serine/threonine kinase activity; is a histone H3 kinase activity
Aspect: molecular function
Evidence codes: IEA electronic annotation

Genes annotated directly (1):
- RPS6KA5 (ribosomal protein S6 kinase A5): enables, IEA
